Organism: Xenopus tropicalis
Source: Gene Ontology annotations
Aspect: cellular component
Evidence codes: IBA biological aspect of ancestor

Genes annotated directly (1):
- tfip11 (tuftelin interacting protein 11): part of, IBA

GO term: U2-type post-mRNA release spliceosomal complex
A spliceosomal complex that is formed following the release of the spliced product from the post-spliceosomal complex and contains the excised intron and the U2, U5 and U6 snRNPs.
Identifier: GO:0071008
Synonyms: major post-mRNA release spliceosomal complex; U2/U5/U6 snRNP complex; U2/U5/U6 tri-snRNP complex
Parent terms: is a U2-type spliceosomal complex; is a post-mRNA release spliceosomal complex
